nuclear number variant WBPhenotype:0001894
Caenorhabditis elegans, WormEnrichr library Phenotypes WormBase 2018

Set type: genes associated with a phenotype

Genes (26):
alg-1, egas-3, sel-1, ZC317.1, lpin-1, efl-1, ZK637.18, cki-2, lin-37, rde-4, dcr-1, set-6, rde-2, hpl-2, met-2, snfc-5, lin-35, lin-14, lin-54, lin-9, hpl-1, lin-36, mut-14, rde-1, dpl-1,
cye-1
